# cytoplasmic stress granule assembly

Organism: Rattus norvegicus
Source: Gene Ontology annotations
Aspect: biological process
Evidence codes: IBA biological aspect of ancestor; IEA electronic annotation; ISO sequence orthology; ISS sequence or structural similarity

The aggregation, arrangement and bonding together of proteins and RNA molecules to form a cytoplasmic stress granule.

Genes annotated directly (7):
- Atxn2l (ataxin 2-like): involved in, IBA
- C9orf72 (C9orf72, member of C9orf72-SMCR8 complex): involved in, ISS; IEA; ISO
- Dazap2 (DAZ associated protein 2): involved in, ISS; IEA; ISO
- Ddx6 (DEAD-box helicase 6): involved in, IBA
- G3bp1 (G3BP stress granule assembly factor 1): involved in, IBA; IEA; ISO
- Pum2 (pumilio RNA-binding family member 2): acts upstream of or within, ISO
- Ythdf1 (YTH N6-methyladenosine RNA binding protein F1): involved in, IBA; IEA; ISO

Genes annotated directly: involved in, IEA; ISO (6):
Ddx3x, Eif2s1, Heca, Tia1, Ubap2l, Ythdf2

Genes annotated directly: involved in, ISO (8):
Dync1h1 Ogfod1 Ythdf3 Ang Atxn2 G3bp2 Rps23 Bicd1

Genes annotated directly: involved in, ISS; ISO (4):
- Cirbp (cold inducible RNA binding protein)
- Csde1 (cold shock domain containing E1)
- Fmr1 (fragile X messenger ribonucleoprotein 1)
- Grb7 (growth factor receptor bound protein 7)

Identifier: GO:0034063
Parent terms: is a membraneless organelle assembly
